Gene set: 15940248-Table3
Species: Homo sapiens
Database: Harmonizome dataset GeneSigDB Published Gene Signatures
Study: PMID:15940248
Link: http://genesigdb.org/genesigdb/signaturedetail.jsp?signatureId=15940248-Table3
Set type: PubMedID
Association: gene-PubMedID associations by PubMedID of publication reporting gene signature
Measurement: association by data aggregation

Genes (69):
- ABCA8 (ATP binding cassette subfamily A member 8)
- ABLIM1 (actin binding LIM protein 1)
- ACKR3 (atypical chemokine receptor 3)
- ADD3 (adducin 3)
- ADH1B (alcohol dehydrogenase 1B (class I), beta polypeptide)
- ADIRF (adipogenesis regulatory factor)
- APOL3 (apolipoprotein L3)
- ATF3 (activating transcription factor 3)
- BCL6 (BCL6 transcription repressor)
- BIRC3 (baculoviral IAP repeat containing 3)
- C1R (complement C1r)
- C1S (complement C1s)
- CBX7 (chromobox 7)
- CITED2 (Cbp/p300 interacting transactivator with ED-rich tail 2)
- CXADR (CXADR cell adhesion molecule)
- DAPK1 (death associated protein kinase 1)
- EFHD1 (EF-hand domain family member D1)
- EGR1 (early growth response 1)
- ERAP1 (endoplasmic reticulum aminopeptidase 1)
- ETS2 (ETS proto-oncogene 2, transcription factor)
- EZR (ezrin)
- GADD45B (growth arrest and DNA damage inducible beta)
- GATA2 (GATA binding protein 2)
- GIMAP6 (GTPase, IMAP family member 6)
- GSAP (gamma-secretase activating protein)
- GSDME (gasdermin E)
- GSTM5 (glutathione S-transferase mu 5)
- HIVEP2 (HIVEP zinc finger 2)
- HOXA5 (homeobox A5)
- HSPA1B (heat shock protein family A (Hsp70) member 1B)
- IER2 (immediate early response 2)
- JUN (Jun proto-oncogene, AP-1 transcription factor subunit)
- KLF2 (KLF transcription factor 2)
- KLF4 (KLF transcription factor 4)
- KLF5 (KLF transcription factor 5)
- KLHL2 (kelch like family member 2)
- LEPR (leptin receptor)
- LTBP1 (latent transforming growth factor beta binding protein 1)
- MAFF (MAF bZIP transcription factor F)
- MAP3K5 (mitogen-activated protein kinase kinase kinase 5)
- MDFIC (MyoD family inhibitor domain containing)
- MOXD1 (monooxygenase DBH like 1)
- MS4A4A (membrane spanning 4-domains A4A)
- MSX1 (msh homeobox 1)
- NAMPT (nicotinamide phosphoribosyltransferase)
- NAMPTP1 (nicotinamide phosphoribosyltransferase pseudogene 1)
- NDRG1 (N-myc downstream regulated 1)
- NFIB (nuclear factor I B)
- NR3C1 (nuclear receptor subfamily 3 group C member 1)
- NR4A2 (nuclear receptor subfamily 4 group A member 2)
- ODC1 (ornithine decarboxylase 1)
- PAWR (pro-apoptotic WT1 regulator)
- PDLIM1 (PDZ and LIM domain 1)
- PHYHIP (phytanoyl-CoA 2-hydroxylase interacting protein)
- PLAAT4 (phospholipase A and acyltransferase 4)
- PLCE1 (phospholipase C epsilon 1)
- PTCH1 (patched 1)
- PTGER3 (prostaglandin E receptor 3)
- RARRES2 (retinoic acid receptor responder 2)
- RASA4 (RAS p21 protein activator 4)
- RBP1 (retinol binding protein 1)
- RIPOR2 (RHO family interacting cell polarization regulator 2)
- RTN3 (reticulon 3)
- SMAD7 (SMAD family member 7)
- SOX17 (SRY-box transcription factor 17)
- TFPI (tissue factor pathway inhibitor)
- TNXA (tenascin XA (pseudogene))
- TRIB1 (tribbles pseudokinase 1)
- WFS1 (wolframin ER transmembrane glycoprotein)
